# cementum mineralization

Organism: Homo sapiens
Source: Gene Ontology annotations
Aspect: biological process
Evidence codes: IDA direct assay; IEA electronic annotation

The process in which calcium salts, mainly carbonated hydroxyapatite, are deposited into the initial acellular cementum.

Genes annotated directly (4):
- HACD1 (3-hydroxyacyl-CoA dehydratase 1): involved in, IDA PMID:25263524
- ALPL (alkaline phosphatase, biomineralization associated): involved in, IEA
- WLS (Wnt ligand secretion mediator): involved in, IEA
- ANKH (ANKH inorganic pyrophosphate transport regulator): involved in, IEA

Identifier: GO:0071529
Parent terms: is a tooth mineralization
